# lissencephaly due to LIS1 mutation

Organism: Homo sapiens
Source: GenCC gene-disease validity submissions

Genes (2):
- CEP85L (centrosomal protein 85L): strong (autosomal dominant, Illumina) PMID:32097629 PMID:32097630
- PAFAH1B1 (platelet activating factor acetylhydrolase 1b regulatory subunit 1): strong (autosomal dominant, Labcorp Genetics (formerly Invitae)) PMID:1671808 PMID:9063735; definitive (autosomal dominant, G2P) PMID:10441340 PMID:11502906; strong (autosomal dominant, PanelApp Australia) PMID:11754098 PMID:18285425; supportive (autosomal dominant, Orphanet) PMID:18285425

Identifier: MONDO:0011830
